Organism: Sus scrofa
Source: Gene Ontology annotations
Aspect: biological process
Evidence codes: IEA electronic annotation; ISS sequence or structural similarity

Genes annotated directly (1):
- SOD1 (superoxide dismutase 1): involved in, IEA; ISS

Genes annotated directly: involved in, IEA (4):
ACOX1 DUOX1 DUOXA1 DUOXA2

GO term: hydrogen peroxide biosynthetic process
The chemical reactions and pathways resulting in the formation of hydrogen peroxide (H2O2), a potentially harmful byproduct of aerobic cellular respiration which can cause damage to DNA.
Identifier: GO:0050665
Synonyms: H2O2 biosynthetic process; hydrogen peroxide anabolism; hydrogen peroxide biosynthesis; hydrogen peroxide formation; hydrogen peroxide generation; hydrogen peroxide synthesis
Parent terms: is a hydrogen peroxide metabolic process; is a reactive oxygen species biosynthetic process
